Hip subluxation
Homo sapiens, Enrichr library Rare Diseases GeneRIF Gene Lists

Set type: genes associated with a disease
Resource: https://www.ncbi.nlm.nih.gov/gene/about-generif

Genes (11):
- HSPG2 (heparan sulfate proteoglycan 2)
- TBX4 (T-box transcription factor 4)
- HOXB9 (homeobox B9)
- ATP2B4 (ATPase plasma membrane Ca2+ transporting 4)
- TGFBR2 (transforming growth factor beta receptor 2)
- CHST3 (carbohydrate sulfotransferase 3)
- SYNGAP1 (synaptic Ras GTPase activating protein 1)
- UBA2 (ubiquitin like modifier activating enzyme 2)
- DKK1 (dickkopf Wnt signaling pathway inhibitor 1)
- COL1A1 (collagen type I alpha 1 chain)
- SLC2A10 (solute carrier family 2 member 10)
